Gene list: External exotoses
Species: Homo sapiens
Database: Enrichr library DisGeNET
Set type: genes associated with a disease
Resource: https://www.disgenet.org

Genes (20):
FGF2, EGF, EXTL3, TRPS1, S100A4, PTPN11, DCN, HPSE, EXT2, CCN2, MSC, LRP5, IGF1, TCF7L2, CHSY1, CD59, MMP13, VDR, ATL1, EXT1
